Organism: Mus musculus
Source: singleCellBase
Tissue: Spleen

Markers, PMID 30988302 (4):
Cnn1, Cspg4, Mcam, Pdgfrb

Markers, PMID 30988302 (4):
Cdk6 Cks2 Mcm7 Mki67

Cell type: Triple negative cells, Spleen
Papers: Origin and differentiation trajectories of fifibroblastic reticular cells in the splenic white pulp
